Relations of Homo sapiens RNU4-2 in curated interaction databases, through Pathway Commons

RNU4-2 interacts with TRIM25 (BioGRID) [PMID 29117863].